Organism: Caenorhabditis elegans
Source: WormBase anatomy annotations

Genes expressed here (24):
- alx-1 (Apoptosis-linked gene 2-interacting protein X 1): WBPaper00026869
- chw-1 (CHp/Wrch Rho-like protein homolog): WBPaper00047137
- cki-2 (Cyclin-dependent kinase inhibitor domain-containing protein): WBPaper00034720
- dab-1 (PID domain-containing protein): uncertain, WBPaper00006219
- daf-12 (Nuclear hormone receptor HR3;Nuclear hormone receptor family member daf-12): WBPaper00004181
- ddb-1 (DNA damage-binding protein 1): WBPaper00028868
- ect-2 (Protein ECT2): WBPaper00026774
- eff-1 (Protein kinase domain-containing protein): WBPaper00005611
- egl-18 (Putative transcription factor egl-18): WBPaper00005609; WBPaper00006429
- eor-1 (C2H2-type domain-containing protein;Zinc finger protein): WBPaper00005344
- eor-2 (EOR-2): WBPaper00005344
- eps-8 (SAM domain-containing protein;SH3 domain-containing protein): WBPaper00027626
- let-765 (Protein strawberry notch homolog): WBPaper00036029
- lin-12 (lin-12/Notch intracellular domain): WBPaper00003203; WBPaper00002277
- lin-36 (Protein lin-36): WBPaper00003632
- nlp-26 (Neuropeptide-Like Protein): WBPaper00059670
- plx-1 (Sema domain-containing protein): WBPaper00005257; WBPaper00025240
- pry-1 (Axin-like protein pry-1): uncertain, WBPaper00005278
- sel-2 (Putative neurobeachin homolog): WBPaper00028987 | uncertain, WBPaper00005281
- sel-8 (Protein lag-3): uncertain, WBPaper00004207
- smp-1 (Sema domain-containing protein;Semaphorin-1A): WBPaper00025240
- sur-2 (Mediator of RNA polymerase II transcription subunit 23): WBPaper00002286
- vang-1 (Vang-like protein): WBPaper00032129
- vav-1 (Protein vav;Protein vav-1): WBPaper00026909

Structure: hyp7
Postembryonic large hypodermal syncytium, hermaphrodite
Identifier: WBbt:0004153
Parent terms: is a hyp7 precursor cell
